Gene set: regulation of carbohydrate metabolic process
Species: Homo sapiens
Database: Harmonizome dataset GO Biological Process Annotations 2023
Description: Any process that modulates the frequency, rate or extent of the chemical reactions and pathways involving carbohydrates. (Gene Ontology, GO_0006109)
Link: http://amigo.geneontology.org/amigo/term/GO_0006109
Set type: biological process
Association: gene-biological process associations from curated gene annotations
Measurement: association by literature curation

Genes (16):
ADIPOQ, ADIPOR1, BCKDK, FOXK1, FOXK2, GNB3, MLYCD, PDK1, PDK2, PDK3, PDK4, PRKN, RORA, RORC, SCARB2, SIRT1
